sphinganine metabolic process
Danio rerio, Gene Ontology annotations

The chemical reactions and pathways involving sphinganine, D-erythro-2-amino-1,3-octadecanediol.

Identifier: GO:0006667
Synonyms: dihydrosphingosine metabolic process; dihydrosphingosine metabolism; sphinganine metabolism
Parent terms: is a diol metabolic process; is a sphingoid metabolic process
Aspect: biological process
Evidence codes: IBA biological aspect of ancestor

Genes annotated directly (1):
- degs2 (delta 4-desaturase, sphingolipid 2): involved in, IBA
